Apomorphine HCl
Homo sapiens, DSigDB

Evidence: PubChem bioassay activity

Targets (1):
- ABCB1 (ATP binding cassette subfamily B member 1)
